DNA polymerase binding
Bos taurus, Gene Ontology annotations

Binding to a DNA polymerase.

Identifier: GO:0070182
Parent terms: is a enzyme binding
Aspect: molecular function
Evidence codes: IBA biological aspect of ancestor; IEA electronic annotation

Genes annotated directly (2):
- RTEL1 (regulator of telomere elongation helicase 1): enables, IBA; IEA
- FANCD2 (FA complementation group D2): enables, IBA; IEA

Genes annotated directly: enables, IEA (10):
- ACD (ACD shelterin complex subunit and telomerase recruitment factor)
- FANCI (FA complementation group I)
- LONP1 (lon peptidase 1, mitochondrial)
- NAT10 (N-acetyltransferase 10)
- PAXX (PAXX non-homologous end joining factor)
- PCNA (proliferating cell nuclear antigen)
- POLG2 (DNA polymerase gamma 2, accessory subunit)
- PTGES3 (prostaglandin E synthase 3)
- RAD51 (RAD51 recombinase)
- SMARCA4 (SWI/SNF related, matrix associated, actin dependent regulator of chromatin, subfamily a, member 4)
